# Tremor Of Hands

Organism: Homo sapiens
Source: Harmonizome dataset DisGeNET Gene-Phenotype Associations
Set type: phenotype
Association: gene-phenotype associations curated from genetic association studies
Measurement: genetic association by data aggregation from genome-wide association and other genetic association studies

Genes (30):
- STXBP1 (syntaxin binding protein 1)
- TSHR (thyroid stimulating hormone receptor)
- GCK (glucokinase)
- PDK3 (pyruvate dehydrogenase kinase 3)
- ABCB6 (ATP binding cassette subfamily B member 6 (LAN blood group))
- DRD3 (dopamine receptor D3)
- TMTC1 (transmembrane O-mannosyltransferase targeting cadherins 1)
- CTNND2 (catenin delta 2)
- SMN1 (survival of motor neuron 1, telomeric)
- ADRA2B (adrenoceptor alpha 2B)
- TAF1 (TATA-box binding protein associated factor 1)
- PCDH19 (protocadherin 19)
- C19orf12 (chromosome 19 open reading frame 12)
- ZFYVE26 (zinc finger FYVE-type containing 26)
- SMN2 (survival of motor neuron 2, centromeric)
- ATP7B (ATPase copper transporting beta)
- MARS1 (methionyl-tRNA synthetase 1)
- ERLIN2 (ER lipid raft associated 2)
- ZFR (zinc finger RNA binding protein)
- NOP56 (NOP56 ribonucleoprotein)
- CNTN2 (contactin 2)
- CSF1R (colony stimulating factor 1 receptor)
- RAB3GAP2 (RAB3 GTPase activating non-catalytic protein subunit 2)
- SAMD12 (sterile alpha motif domain containing 12)
- MFN2 (mitofusin 2)
- STUB1 (STIP1 homology and U-box containing protein 1)
- ANO3 (anoctamin 3)
- MORC2 (MORC family CW-type zinc finger 2)
- FGF14 (fibroblast growth factor 14)
- SPG11 (SPG11 vesicle trafficking associated, spatacsin)

Link: https://www.disgenet.org/browser/0/1/0/C0239842
